Relations of Homo sapiens ARL16 in curated interaction databases, through Pathway Commons

ARL16 interacts with AMPH (IntAct/BioGRID) [PMID 25416956, 31515488, 32296183]; APBB2 (IntAct) [PMID 32814053]; APP (IntAct) [PMID 32814053]; ATF7IP (BioGRID) [PMID 35844135]; ATXN1 (IntAct) [PMID 32814053]; BBX (BioGRID) [PMID 35844135]; BEND3 (BioGRID) [PMID 35844135]; BIRC6 (BioGRID) [PMID 35844135]; BLM (BioGRID) [PMID 35844135]; BRCA1 (BioGRID) [PMID 35844135]; CARD9 (BioGRID) [PMID 33961781]; CCT4 (BioGRID) [PMID 35844135]; CCT8 (BioGRID) [PMID 35844135]; CDCA2 (BioGRID) [PMID 35844135]; CEP131 (BioGRID) [PMID 35844135]; CEP192 (BioGRID) [PMID 35844135]; CLSPN (BioGRID) [PMID 35844135]; CPSF6 (BioGRID) [PMID 35844135]; DCLRE1A (BioGRID) [PMID 35844135]; DEUP1 (IntAct/BioGRID) [PMID 32296183]; ERICH1 (BioGRID) [PMID 35844135]; EXOSC10 (BioGRID) [PMID 35844135]; FIP1L1 (BioGRID) [PMID 35844135]; GLYR1 (IntAct/BioGRID) [PMID 32296183]; GOLGA2 (IntAct/BioGRID) [PMID 25416956, 31515488, 32296183].
ARL16 interacts with GPATCH4 (BioGRID) [PMID 35844135]; GTF2I (BioGRID) [PMID 35844135]; HAUS6 (BioGRID) [PMID 35844135]; HELLS (BioGRID) [PMID 35844135]; HNRNPA2B1 (BioGRID) [PMID 35844135]; HNRNPUL1 (BioGRID) [PMID 35844135]; HSPD1 (BioGRID) [PMID 35844135]; HTT (IntAct) [PMID 32814053]; IGBP1 (BioGRID) [PMID 35844135]; INCENP (BioGRID) [PMID 35844135]; KIAA1671 (BioGRID) [PMID 35844135]; KRT1 (BioGRID) [PMID 35844135]; KRT10 (BioGRID) [PMID 35844135]; KRT2 (BioGRID) [PMID 35844135]; KRT9 (BioGRID) [PMID 35844135]; LBR (BioGRID) [PMID 35844135]; LDHB (BioGRID) [PMID 35844135]; LIN54 (BioGRID) [PMID 35844135]; MCCC1 (BioGRID) [PMID 35844135]; MGA (BioGRID) [PMID 35844135]; MKI67 (BioGRID) [PMID 35844135]; MYO6 (BioGRID) [PMID 35844135]; NCBP2AS2 (BioGRID) [PMID 35844135]; NCOR1 (BioGRID) [PMID 35844135]; NOL6 (BioGRID) [PMID 35844135].
ARL16 interacts with NOM1 (BioGRID) [PMID 35844135]; OPTN (IntAct) [PMID 32814053]; PCM1 (BioGRID) [PMID 35844135]; PDE6D (IntAct/BioGRID) [PMID 25416956, 31515488, 32296183]; PEX26 (IntAct) [PMID 32814053]; PRKN (IntAct) [PMID 32814053]; PRRC2B (BioGRID) [PMID 35844135]; PSEN2 (IntAct) [PMID 32814053]; PTBP1 (BioGRID) [PMID 35844135]; PYGM (BioGRID) [PMID 33961781]; RAP1GDS1 (BioGRID) [PMID 33961781]; RAPGEF2 (BioGRID) [PMID 35844135]; RBM14 (BioGRID) [PMID 35844135]; REL (IntAct/BioGRID) [PMID 32296183]; RET (BioGRID) [PMID 35844135]; RHOA (BioGRID) [PMID 33961781]; RPGR (BioGRID) [PMID 35844135]; RPGRIP1L (BioGRID) [PMID 35844135]; RPLP2 (BioGRID) [PMID 35844135]; SFSWAP (BioGRID) [PMID 35844135]; SFXN1 (BioGRID) [PMID 35844135]; SHROOM3 (BioGRID) [PMID 35844135]; SNCA (IntAct) [PMID 32814053]; SOD1 (IntAct) [PMID 32814053]; SPAG9 (BioGRID) [PMID 35844135].
ARL16 interacts with SPEN (BioGRID) [PMID 35844135]; SRRM1 (BioGRID) [PMID 35844135]; SUGT1 (BioGRID) [PMID 35844135]; SYTL4 (BioGRID) [PMID 35844135]; TAGLN (BioGRID) [PMID 33961781]; TARDBP (IntAct/BioGRID) [PMID 32814053, 35844135]; TASOR (BioGRID) [PMID 35844135]; TCF12 (IntAct/BioGRID) [PMID 32296183]; TCF4 (IntAct/BioGRID) [PMID 32296183]; TNRC6A (BioGRID) [PMID 35844135]; TNRC6B (BioGRID) [PMID 35844135]; TRIP12 (BioGRID) [PMID 35844135]; UBB (BioGRID) [PMID 33961781]; VAPB (IntAct) [PMID 32814053]; YKT6 (BioGRID) [PMID 33961781]; ZBTB33 (BioGRID) [PMID 35844135]; ZC3H11A (BioGRID) [PMID 35844135]; ZC3H4 (BioGRID) [PMID 35844135]; ZNF318 (BioGRID) [PMID 35844135].